cell adhesion mediated by integrin
Homo sapiens, Harmonizome dataset GO Biological Process Annotations 2015

The attachment of a cell, either to another cell or to an underlying substrate such as the extracellular matrix, via an integrin, a heterodimeric adhesion receptor formed by the non-covalent association of particular alpha and beta subunits. (Gene Ontology, GO_0033627)

Link: http://amigo.geneontology.org/amigo/term/GO:0033627
Set type: biological process

Genes (12):
ADAM17, ADAM9, COL16A1, ICAM1, ITGA11, ITGA2, ITGA5, ITGA6, ITGB1, L1CAM, NPNT, VTN
